Organism: Mus musculus
Source: CellMarker 2.0
Tissue: Stomach
Condition: normal

Marker genes (1):
- Tff2 (trefoil factor 2 (spasmolytic protein 1)): experiment (PMID 35314700)

Cell type: Mucous cell, Stomach
Cell Ontology: CL:0000319
Papers: Spatiotemporal reprogramming of differentiated cell underlies regeneration and neoplasia in the intestinal epithelium. Nature communications 2022 (PMID 35314700)
